GO term: primary cell septum disassembly
Species: Aspergillus nidulans FGSC A4
Database: Gene Ontology annotations
Description: Dissolution of the primary septum during cell separation.
Identifier: GO:0030994
Synonyms: hydrolysis of primary cell septum; primary cell septum hydrolysis
Parent terms: is a cellular component disassembly; part of septum digestion after cytokinesis
Aspect: biological process
Evidence codes: IBA biological aspect of ancestor

Genes annotated directly (1):
- ANIA_00472 (endo-1,3(4)-beta-glucanase engA): involved in, IBA
